PMC4636226-pone.0141171.s004.xls-Genes UP mRNA-Unnamed 6
Homo sapiens, Enrichr library Rummagene signatures

Study: PMC4636226
Set type: gene sets mined from supplementary tables of open-access papers
Resource: https://rummagene.com/

Labelled up (637):
ACAA2, ACAT1, ACVR1, ADA, ADGRG1, AHCY, AIMP1, ALOX5AP, AMD1, ANAPC16, ANKRD13A, ANP32B, ANTXR2, ANXA1, ANXA2, ANXA2P2, ANXA4, ANXA5, AP1S1, AP1S2, AP3S1, APOBEC3B, APOBEC3D, APOBEC3F, APOBEC3G,
APOBEC3H, ARB2A, ARF3, ARHGAP15, ARHGEF3, ARL4A, ARL6IP5, ARL6IP6, ARPC3, ATF7IP2, ATG5, ATP5F1E, ATP5F1EP2, ATP5MF, ATP5MK, ATP5PD, ATP5PF, ATP6AP2, ATP6V0E1, ATP6V0E2, ATPAF1, ATXN10, AZI2, B3GNT2, BAG1,
BATF, BCL2, BCL2L1, BCR, BID, BIN2, BLOC1S1, BLVRA, BOLA3, BORCS7, BRI3, BRK1, BST2, BTF3, C1QBP, CA5B, CALHM6, CANX, CAPN2, CAPNS1, CASP1, CASP4, CASP5, CBFB, CBLL1,
CBLL2, CCDC167, CCDC69, CCNB1IP1, CCNG1, CD300A, CD320, CD3D, CD48, CD52, CD63, CD68, CD8B, CD8B2, CDC42, CDC42EP3, CDK6, CDKN2D, CENPX, CFAP97, CFDP1, CFL1, CFL2, CFP, CGRRF1,
CHCHD10, CHCHD3, CHMP5, CHP1, CHST11, CHST12, CIAO2A, CLDND1, CLSTN3, CMPK2, CNIH1, COPS2, COQ10B, CORO1B, COTL1, COX5A, COX6A1, COX6B1, COX6C, COX7A2L, COX7C, COXFA4, CPQ, CREBRF, CRTAP,
CST3, CSTB, CTSB, CTSC, CTSD, CTSH, CTSS, CTSW, CTSZ, CUX1, CWC27, CX3CR1, CYB5A, CYP4V2, DACT1, DAD1, DAP, DBI, DCP2, DCTPP1, DDT, DDTL, DDX60, DEFA5, DEGS1,
DHRS4, DHRS4L1, DHRS4L2, DHRS7, DMTN, DNASE2, DNLZ, DPP4, DRAP1, DTD1, DTX3L, DUSP23, DYNLRB1, EGLN1, EID1, EIF2A, EIF2AK2, EIF3E, EIF3H, EIF3I, EIF4B, EIF4E3, EMB, ENO1, EPSTI1,
ERP29, ETFA, ETFB, ETHE1, EVI2B, FAABTP, FABP5, FABP5P3, FAM13A, FAM162A, FAM204A, FAS, FBXO25, FCER1G, FCGR3A, FCGR3B, FCN1, FCN2, FCRL6, FDFT1, FEM1B, FGR, FHL1, FIBP, FKBP1A,
FKBP1C, FOXN2, FXYD5, GABARAP, GAPDH, GDE1, GET3, GFUS, GLIPR2, GLRX5, GMDS, GMFG, GMPS, GNAI2, GNG5, GNG5B, GNS, GPR160, GRN, GRPEL1, GSTK1, GSTO1, GTF3A, GTF3C6, GZMA,
GZMB, GZMH, GZMK, H1-0, H2BC13, HACD4, HAGH, HAUS1, HBA1, HBA2, HBB, HBD, HCST, HDDC2, HERC6, HIGD2A, HIGD2B, HIKESHI, HINT1, HINT2, HMGA1, HNRNPA3, HNRNPDL, HPRT1, HSP90B1,
HSP90B2P, HSPA5, HSPA8, HTATIP2, IDH2, IER3IP1, IFI27, IFI27L1, IFI27L2, IFI30, IFI44, IFI44L, IFIH1, IFIT3, IFITM1, IFITM2, IFITM3, IFT52, IGBP1, IGBP1C, IL12RB1, IL2RA, IL2RG, ISG15, ITFG1,
ITGB1, ITGB2, ITPA, JPT1, KARS1, KBTBD4, KIAA0930, KLF10, KLHL28, KLRD1, KLRG1, KRT1, KRTCAP2, LAG3, LAMP2, LAMP3, LAMTOR2, LAP3, LCP1, LDHB, LETMD1, LGALS1, LGALS3, LGALS3BP, LGALS9,
LGALS9B, LGALS9C, LIPA, LRRC14, LTA4H, LY6E, LYPLA1, LYRM1, LYZ, MAD2L1, MAL, MAPK9, MAPKAPK3, MBD2, MCTS1, MDFIC, ME2, MEA1, MFHAS1, MIMS2, MKRN1, MKRN4P, MLLT3, MNAT1, MPC2,
MPI, MRPL11, MRPL14, MRPL40, MRPL44, MRPL48, MRPL54, MRPS11, MRPS30, MT1X, MT2A, MTHFD2, MX1, MX2, MYL12A, MYL12B, MYL6, NABP2, NBDY, NDUFA1, NDUFA12, NDUFA2, NDUFAF2, NDUFAF4, NDUFB1,
NDUFB10, NDUFB2, NDUFB5, NDUFB9, NEDD8, NKG7, NME1, NME1-NME2, NME2, NME2P1, NMRK1, NPC2, NPDC1, NPM1, NSMCE1, NT5C3A, NT5DC1, NTPCR, NUDT1, NUTF2, OAS1, OAS2, OAS3, OASL, OLA1,
OSTF1, OSTM1, P4HB, PA2G4, PAFAH1B3, PARK7, PARP9, PARVB, PCED1B, PCGF5, PDAP1, PDCD2, PDCD5, PDE6D, PDIA3, PDIA6, PEA15, PEPD, PET117, PFDN1, PFDN4, PFN1, PGAM1, PGAM4, PHAX,
PHB1, PKIA, PLEK, PLEKHF2, PLEKHJ1, PLGRKT, PLSCR1, PLSCR3, PMAIP1, PMVK, PNRC1, POLR1D, PPA1, PPIA, PPIB, PPIL3, PPM1M, PPP1CA, PPP1R14B, PPT1, PPTC7, PRAF2, PRDM1, PRDX1, PRDX2,
PRDX4, PRDX5, PRKACA, PRORP, PRR13, PRSS23, PSAP, PSENEN, PSMA6, PSMC5, PSMD14, PSMD4, PSMD9, PSME1, PSME2, PSMG4, PTEN, PTGER2, PTMS, PTP4A2, PTPN18, PTPN9, PTRHD1, PTTG1, PTTG2,
PTTG3P, PYCARD, PYROXD1, RAB27A, RAD51C, RBIS, RBM7, RBMX, RDH14, REEP5, REXO2, RHOA, RHOC, RNF139, RNPEP, RPL12, RPL17, RPL21, RPL22L1, RPL23, RPL23A, RPL26, RPL26L1, RPL27, RPL28,
RPL36A, RPL36AL, RPL39, RPL7, RPLP0, RPLP0P6, RPS12, RPS14, RPS15A, RPS17, RPS21, RPS24, RPS26, RPS26P11, RPSA, RPSA2, RPUSD2, RRAGC, RRAS, RRM2, RSL24D1, RTN3, RWDD1, S100A10, S100A4,
S100A6, S100A8, S100A9, SAMD3, SAMD9L, SCP2, SDF2L1, SEC11A, SEC11C, SEC61G, SELENOF, SELENON, SERGEF, SERPINA1, SERPINB1, SERPINB6, SET, SETSIP, SF3B6, SH3BGRL, SH3BGRL3, SH3BP1, SH3BP5, SHISA5, SHMT2,
SIGMAR1, SIRPB1, SIRPG, SKA2, SLAIN2, SLAMF7, SLC25A37, SLC35A4, SLC35D2, SLC40A1, SLC61A1, SMS, SNRPA, SNRPD1, SNRPE, SNX15, SNX32, SP110, SP140, SP140L, SPATS2L, SPCS1, SPG21, SPI1, SQOR,
SRM, SRP14, SRP19, SSR3, STARD3NL, STAT1, STN1, STOM, STRADB, STX11, STX8, SVBP, TAB2, TAGLN2, TATDN1, TBCA, TBX21, TCEA1, TCEA3, TCEAL8, TCTA, TESC, TFDP1, TFDP3, TGFBR3,
THEMIS, THEMIS2, THOC7, TIMP1, TM7SF3, TMCC1, TMED10, TMED3, TMEM101, TMEM106C, TMEM123, TMEM126B, TMEM141, TMEM258, TMEM35B, TMSB10, TMSB4X, TNFSF12, TNFSF12-TNFSF13, TOMM7, TPM3, TPP1, TPRKB, TRAK2, TRAM1,
TRAPPC1, TREX1, TSLIG1, TSPAN17, TTC39C, TXN, TXN2, TXNDC5, TXNRD1, TYMP, UBB, UBC, UBE2L6, UFC1, UGCG, UGP2, UQCRB, UQCRFS1, UQCRFS1P1, UQCRH, UQCRHL, URI1, VAMP5, VAMP8, VIM,
WARS1, XAF1, XBP1, XPOT, YBX3, YRDC, YWHAQ, ZFAND1, ZNF277, ZNF639, ZSWIM7, ZYX
